Horizontal cells, Retina
Homo sapiens, singleCellBase

Papers: Molecular characterization of foveal versus peripheral human retina by single-cell RNA sequencing | A single-cell transcriptome atlas of the adult Human retina | Single-cell transcriptomic atlas of the human retina identifies cell types associated with age-related macular degeneration | Using Transcriptomic Analysis to Assess Double-Strand Break Repair Activity: Towards Precise in Vivo Genome Editing
Tissue: Retina

Markers, PMID 31075224 (1):
- ONECUT2 (one cut homeobox 2)

Markers, PMID 31436334 (2):
- ONECUT2 (one cut homeobox 2)
- ONECUT1 (one cut homeobox 1)

Markers, PMID 31653841 (1):
- ONECUT1 (one cut homeobox 1)

Markers, PMID 32085662 (3):
ONECUT2, ONECUT1, LHX1
